KRT13 (Homo sapiens): relations recorded in curated interaction databases

KRT13 interacts with ABI2 (IntAct/BioGRID) [PMID 25416956, 29892012]; ABI3 (IntAct/BioGRID) [PMID 25416956]; ADGRG2 (HPRD) [PMID 15174051]; ADRA1B (HPRD) [PMID 15174051]; AGA (HPRD) [PMID 15174051]; AHSG (HPRD) [PMID 15174051]; AIRIM (IntAct/BioGRID) [PMID 25416956]; ALB (IntAct/BioGRID/HPRD) [PMID 15174051]; AMOTL2 (IntAct/BioGRID) [PMID 25416956]; AMPD3 (HPRD) [PMID 15174051]; ANKRD36BP1 (IntAct/BioGRID) [PMID 25416956]; AP1M1 (HPRD) [PMID 15174051]; AP4E1 (HPRD) [PMID 15174051]; APC (IntAct/BioGRID) [PMID 20936779]; APOA1 (HPRD) [PMID 15174051]; APOA2 (HPRD) [PMID 15174051]; APOA4 (HPRD) [PMID 15174051]; APOC1 (HPRD) [PMID 15174051]; APOC2 (HPRD) [PMID 15174051]; APOC3 (HPRD) [PMID 15174051]; APOE (HPRD) [PMID 15174051]; ATG9A (BioGRID) [PMID 34369648]; ATM (HPRD) [PMID 15174051]; ATP5PO (IntAct/BioGRID) [PMID 25416956]; BBC3 (HPRD) [PMID 15174051].
KRT13 interacts with BLOC1S6 (IntAct/BioGRID) [PMID 25416956]; C1orf216 (IntAct/BioGRID) [PMID 25416956]; C2CD6 (IntAct/BioGRID) [PMID 25416956]; CABLES1 (HPRD) [PMID 15174051]; CAMTA1 (HPRD) [PMID 15174051]; CAND1 (IntAct/BioGRID) [PMID 21145461]; CCHCR1 (IntAct/BioGRID) [PMID 25416956, 29892012]; CCNC (IntAct/BioGRID) [PMID 25416956, 31515488]; CDC45 (HPRD) [PMID 15174051]; CDCP1 (HPRD) [PMID 15174051]; CEP44 (HPRD) [PMID 15174051]; CEP57 (IntAct/BioGRID) [PMID 25416956]; CEP57L1 (IntAct/BioGRID) [PMID 25416956]; CFB (HPRD) [PMID 15174051]; CFD (HPRD) [PMID 15174051]; CFH (HPRD) [PMID 15174051]; CFTR (IntAct) [PMID 31324722, 35156780]; CHD4 (BioGRID) [PMID 28977666]; CHKB (HPRD) [PMID 15174051]; CLCA2 (HPRD) [PMID 15174051]; CNOT1 (HPRD) [PMID 15174051]; COPS5 (IntAct/BioGRID) [PMID 21145461]; CRB1 (HPRD) [PMID 15174051]; CROT (HPRD) [PMID 15174051]; CST3 (HPRD) [PMID 15174051].
KRT13 interacts with CTSL (HPRD) [PMID 15174051]; CUL1 (IntAct/BioGRID) [PMID 21145461]; CUL2 (IntAct/BioGRID) [PMID 21145461]; CUL3 (IntAct/BioGRID) [PMID 21145461]; CUL4B (IntAct/BioGRID) [PMID 21145461]; CUL5 (IntAct/BioGRID) [PMID 21145461]; CYLD (BioGRID) [PMID 27591049]; DCD (HPRD) [PMID 15174051]; DDX24 (BioGRID) [PMID 35864588]; DDX3X (BioGRID) [PMID 34445801]; DERL1 (HPRD) [PMID 15174051]; DES (IntAct/BioGRID) [PMID 32296183]; DGKG (HPRD) [PMID 15174051]; DICER1 (HPRD) [PMID 15174051]; DMD (HPRD) [PMID 15174051]; DNAAF4 (BioGRID) [PMID 26871637]; DNAJB6 (BioGRID) [PMID 33957083]; EFTUD2 (BioGRID) [PMID 28515276]; EIF4E2 (IntAct/BioGRID) [PMID 25416956]; ESR1 (IntAct/BioGRID) [PMID 23403292, 25604459]; EXOSC5 (IntAct/BioGRID) [PMID 25416956]; F2 (HPRD) [PMID 15174051]; F7 (HPRD) [PMID 15174051]; FANCG (IntAct/BioGRID) [PMID 27107012]; FARS2 (IntAct/BioGRID) [PMID 25416956].
KRT13 interacts with FBF1 (IntAct/BioGRID) [PMID 25416956]; FGA (HPRD) [PMID 15174051]; FHIP1B (IntAct) [PMID 34882091]; FHIP2B (IntAct) [PMID 34882091]; FN1 (HPRD) [PMID 15174051]; FOXA1 (BioGRID) [PMID 27926873]; GABARAP (IntAct) [PMID 20562859]; GABARAPL1 (IntAct) [PMID 20562859]; GABARAPL2 (IntAct) [PMID 20562859]; GABBR1 (HPRD) [PMID 15174051]; GARIN5B (HPRD) [PMID 15174051]; GCN1 (HPRD) [PMID 15174051]; GFAP (IntAct/BioGRID/HPRD) [PMID 15174051, 25416956, 25910212, 32296183]; GJC2 (HPRD) [PMID 15174051]; GLYCTK (IntAct/BioGRID) [PMID 32296183]; GOLGA8DP (IntAct) [PMID 25416956]; GOLGA8EP (BioGRID) [PMID 25416956]; GRAP2 (IntAct/BioGRID/HPRD) [PMID 15174051, 27107012]; GSN (HPRD) [PMID 15174051]; HEXIM1 (BioGRID) [PMID 29845934]; HGS (IntAct/BioGRID) [PMID 26871637, 32296183]; HOOK2 (IntAct) [PMID 34882091]; HOOK3 (IntAct/BioGRID) [PMID 32296183]; HP (HPRD) [PMID 15174051]; HPX (HPRD) [PMID 15174051].
KRT13 interacts with HSPA8 (BioGRID) [PMID 32687490]; IFT20 (IntAct/BioGRID) [PMID 25416956]; IGDCC4 (HPRD) [PMID 15174051]; IGHG1 (HPRD) [PMID 15174051]; IGKC (HPRD) [PMID 15174051]; ITGA2 (HPRD) [PMID 15174051]; ITGB5 (HPRD) [PMID 15174051]; ITIH1 (HPRD) [PMID 15174051]; JARID2 (HPRD) [PMID 15174051]; KCNMA1 (HPRD) [PMID 15174051]; KLC3 (IntAct/BioGRID) [PMID 25416956]; KLC4 (IntAct/BioGRID) [PMID 25416956]; KLK3 (HPRD) [PMID 15174051]; KRT1 (IntAct/BioGRID/HPRD) [PMID 15174051, 32296183]; KRT10 (HPRD) [PMID 15174051]; KRT14 (HPRD) [PMID 15174051]; KRT16 (HPRD) [PMID 15174051]; KRT17 (BioGRID) [PMID 29859926]; KRT2 (IntAct/BioGRID) [PMID 25416956, 25910212, 31515488]; KRT20 (IntAct/BioGRID) [PMID 25416956, 31515488]; KRT4 (IntAct/BioGRID) [PMID 25416956, 31515488, 32296183]; KRT5 (HPRD) [PMID 15174051]; KRT6A (IntAct/BioGRID/HPRD) [PMID 15174051, 25416956, 25910212, 31515488, 32296183]; KRT6B (IntAct/BioGRID/HPRD) [PMID 15174051, 25416956, 32296183]; KRT6C (IntAct/BioGRID) [PMID 25416956].
KRT13 interacts with KRT7 (HPRD) [PMID 11591653]; KRT71 (IntAct/BioGRID) [PMID 25416956]; KRT72 (IntAct/BioGRID) [PMID 32296183]; KRT74 (IntAct/BioGRID) [PMID 32296183]; KRT75 (IntAct/BioGRID) [PMID 32296183]; KRT79 (IntAct/BioGRID) [PMID 25416956, 31515488]; KRT8 (IntAct/BioGRID) [PMID 25416956]; KRT9 (HPRD) [PMID 15174051]; LAT (HPRD) [PMID 15174051]; LDB3 (HPRD) [PMID 15174051]; LSM2 (IntAct/BioGRID) [PMID 25416956]; MAP1LC3A (IntAct) [PMID 20562859]; MAP1LC3B (IntAct) [PMID 20562859]; MEPCE (BioGRID) [PMID 29845934]; MIA2 (HPRD) [PMID 15174051]; MINDY4 (BioGRID) [PMID 29795372]; MOS (IntAct/BioGRID) [PMID 25416956]; MYH1 (IntAct/BioGRID) [PMID 25416956]; MYL4 (HPRD) [PMID 15174051]; MYO15B (BioGRID) [PMID 32296183]; NCOA3 (HPRD) [PMID 15174051]; NEDD8 (IntAct/BioGRID) [PMID 21145461]; NEFL (IntAct/BioGRID) [PMID 26871637]; NEIL3 (BioGRID) [PMID 35031058]; NLRC4 (HPRD) [PMID 15174051].
KRT13 interacts with NPHS1 (HPRD) [PMID 15174051]; OBSL1 (HPRD) [PMID 15174051]; OR2T6 (HPRD) [PMID 15174051]; OR3A2 (HPRD) [PMID 15174051]; OR8D2 (HPRD) [PMID 15174051]; PALB2 (HPRD) [PMID 15174051]; PCDH1 (HPRD) [PMID 15174051]; PCED1B (HPRD) [PMID 15174051]; PDE4B (HPRD) [PMID 15174051]; PDLIM7 (IntAct) [PMID 28514442]; PDZRN4 (HPRD) [PMID 15174051]; PEG3 (HPRD) [PMID 15174051]; PF4V1 (HPRD) [PMID 15174051]; PLA2G4F (HPRD) [PMID 15174051]; PLAG1 (HPRD) [PMID 15174051]; POU6F2 (HPRD) [PMID 15174051]; PPBP (HPRD) [PMID 15174051]; PPP1R18 (IntAct/BioGRID) [PMID 25416956]; PRG4 (HPRD) [PMID 15174051]; PRKN (BioGRID) [PMID 35256949]; PRSS3 (HPRD) [PMID 15174051]; PSMA1 (IntAct/BioGRID) [PMID 32296183]; PSMB1 (IntAct/BioGRID) [PMID 25416956, 31515488]; PSMB2 (IntAct/BioGRID) [PMID 25416956]; PTPN14 (IntAct) [PMID 28514442].
KRT13 interacts with QTRT2 (HPRD) [PMID 15174051]; RANBP2 (HPRD) [PMID 15174051]; RANBP3 (HPRD) [PMID 15174051]; RC3H2 (BioGRID) [PMID 30209976]; RESF1 (HPRD) [PMID 15174051]; RLF (HPRD) [PMID 15174051]; RNF208 (BioGRID) [PMID 31862882]; RPS6KB2 (BioGRID) [PMID 25324306]; RTL8B (IntAct/BioGRID) [PMID 25416956]; RYR2 (HPRD) [PMID 15174051]; SACS (HPRD) [PMID 15174051]; SCAF1 (HPRD) [PMID 15174051]; SCN5A (HPRD) [PMID 15174051]; SEC61B (HPRD) [PMID 15174051]; SEMA6C (HPRD) [PMID 15174051]; SERPING1 (HPRD) [PMID 15174051]; SETX (HPRD) [PMID 15174051]; SGF29 (IntAct/BioGRID) [PMID 25416956]; SGO2 (HPRD) [PMID 15174051]; SH3BP5 (HPRD) [PMID 15174051]; SHC1 (BioGRID) [PMID 19380743]; SLA2 (HPRD) [PMID 15174051]; SLC1A5 (HPRD) [PMID 15174051]; SLC25A13 (HPRD) [PMID 15174051]; SLC9A8 (HPRD) [PMID 15174051].
KRT13 interacts with SNCA (BioGRID) [PMID 36634849]; SORBS3 (HPRD) [PMID 15174051]; SOST (IntAct/BioGRID) [PMID 22206666]; SOX2 (BioGRID) [PMID 34732716]; SPAST (HPRD) [PMID 15174051]; SPATA31A7 (HPRD) [PMID 15174051]; SPG21 (IntAct/BioGRID) [PMID 32296183]; ST13 (HPRD) [PMID 15174051]; STXBP5L (BioGRID) [PMID 25002582]; THRAP3 (HPRD) [PMID 15174051]; TIAM1 (HPRD) [PMID 15174051]; TLE5 (IntAct/BioGRID) [PMID 25416956, 31515488]; TLN2 (HPRD) [PMID 15174051]; TMEM115 (HPRD) [PMID 15174051]; TMSB4X (BioGRID) [PMID 25416956]; TRAPPC11 (HPRD) [PMID 15174051]; TRIM42 (IntAct/BioGRID) [PMID 25416956]; TSC22D1 (HPRD) [PMID 15174051]; TSG101 (IntAct/BioGRID) [PMID 25416956]; TTN (HPRD) [PMID 15174051]; TTPAL (HPRD) [PMID 15174051]; TTR (HPRD) [PMID 15174051]; TXLNA (IntAct/BioGRID) [PMID 25416956]; TXLNB (IntAct/BioGRID) [PMID 32296183]; WWC1 (IntAct) [PMID 28514442].
KRT13 interacts with ZNF232 (HPRD) [PMID 15174051]; ZNF292 (HPRD) [PMID 15174051]; ZNF688 (BioGRID) [PMID 26871637]; ZNF785 (BioGRID) [PMID 26871637]; ZUP1 (BioGRID) [PMID 29563501].